Organism: Caenorhabditis elegans
Source: WormBase phenotype annotations

Genes whose perturbation gives this phenotype (29):
- max-1 (PH domain-containing protein): (allele) WBPaper00005251
- F28H1.4 (MARVEL domain-containing protein): (RNAi) WBPaper00040363
- snb-2 (V-SNARE coiled-coil homology domain-containing protein): (RNAi) WBPaper00040363
- rpm-1 (E3 ubiquitin-protein ligase rpm-1): (allele) WBPaper00004147
- col-13 (Cuticle collagen 13): (RNAi) WBPaper00040363
- pqn-36 (Prion-like-(Q/N-rich)-domain-bearing protein): (RNAi) WBPaper00040363
- F20G2.9 (ncRNA): (RNAi) WBPaper00040363
- nas-38 (Zinc metalloproteinase nas-38): (RNAi) WBPaper00040363
- ZC434.9 (ShKT domain-containing protein): (RNAi) WBPaper00040363
- col-54 (Nematode cuticle collagen N-terminal domain-containing protein): (RNAi) WBPaper00040363
- clec-4 (C-type LECtin): (RNAi) WBPaper00040363
- K01A2.5 (AB hydrolase-1 domain-containing protein): (RNAi) WBPaper00040363
- irx-1 (Putative iroquois-class homeodomain protein irx-1): (RNAi) WBPaper00040363
- gpx-5 (Glutathione peroxidase): (RNAi) WBPaper00040363
- unc-8 (Degenerin unc-8): (allele) WB:WBVar00142933; (RNAi) WBPaper00040363
- ahr-1 (Aryl hydrocarbon receptor protein 1): (allele) WBPaper00006431
- adt-3 (Peptidase M12B domain-containing protein): (RNAi) WBPaper00040363
- F23H12.3 (IncG): (RNAi) WBPaper00040363
- F20G2.1 (DeHydrogenases, Short chain): (RNAi) WBPaper00040363
- T23B12.5 (Post-GPI attachment to proteins factor 2): (RNAi) WBPaper00040363
- F47B3.3 (MARVEL domain-containing protein): (RNAi) WBPaper00040363
- grl-4 (Ground-like domain-containing protein): (RNAi) WBPaper00040363
- F33D11.t2 (tRNA-Arg): (RNAi) WBPaper00040363
- col-12 (Cuticle collagen 12): (RNAi) WBPaper00040363
- aha-1 (Aryl hydrocarbon receptor nuclear translocator homolog): (allele) WBPaper00006431
- linc-162 (ncRNA): (RNAi) WBPaper00040363
- col-77 (Nematode cuticle collagen N-terminal domain-containing protein): (RNAi) WBPaper00040363
- arx-5 (putative actin-related protein 2/3 complex subunit 3): (RNAi) WBPaper00040363
- cnt-1 (ANK_REP_REGION domain-containing protein;Arf-GAP with coiled-coil, ANK repeat and PH domain-containing protein 2;Truncated cnt-1): (RNAi) WBPaper00040363

Phenotype: motor neuron morphology variant
Animals display variations in the structure or organization of components of the motor neuron, internal to the cell itself or in relation to the cellular environment compared to that observed in control animals. A motor neuron is a neuronal cell that synapses to an effector (muscle, gland etc.).
Identifier: WBPhenotype:0001331
Parent terms: is a neuron morphology variant
